joint laxity, short stature, and myopia
Xenopus laevis, Alliance of Genome Resources disease annotations

A syndrome characterized by joint laxity, short stature, and severe myopia with prominent eyes that has material basis in homozygous mutation in the GZF1 gene on chromosome 20p11.

Identifier: DOID:0070748
Synonyms: GZF1-related condition; JLSM
Parent terms: is a autosomal recessive disease; is a myopia; is a syndrome; is a Joint Instability; is a Multiple Abnormalities; is a Dwarfism
Evidence codes: IEA electronic annotation

Associated genes (2):
- gzf1.L (GDNF inducible zinc finger protein 1 L homeolog): implicated via orthology, IEA based on GZF1 (Hsa)
- gzf1.S (GDNF inducible zinc finger protein 1 S homeolog): implicated via orthology, IEA based on GZF1 (Hsa)
